microRNA set: regulation of platelet-derived growth factor receptor-alpha signaling pathway (GO:2000583)
Species: Homo sapiens
Database: miEAA, GO Annotations indirect mature

microRNAs (46):
- hsa-miR-7162-5p
- hsa-miR-5192
- hsa-miR-218-5p
- hsa-miR-1306-5p
- hsa-miR-766-5p
- hsa-miR-6894-5p
- hsa-miR-7154-3p
- hsa-miR-7847-3p
- hsa-miR-150-5p
- hsa-miR-17-5p
- hsa-miR-4287
- hsa-miR-4717-5p
- hsa-miR-151a-5p
- hsa-miR-3977
- hsa-miR-6817-3p
- hsa-miR-98-5p
- hsa-miR-942-5p
- hsa-miR-155-5p
- hsa-miR-4784
- hsa-miR-6846-3p
- hsa-miR-151b
- hsa-miR-7110-3p
- hsa-miR-1972
- hsa-miR-124-3p
- hsa-miR-6859-3p
- hsa-miR-4524a-3p
- hsa-miR-4685-3p
- hsa-miR-516b-3p
- hsa-miR-4768-5p
- hsa-let-7c-5p
- hsa-miR-216a-5p
- hsa-miR-4762-5p
- hsa-miR-2115-5p
- hsa-miR-4693-3p
- hsa-miR-4524b-3p
- hsa-miR-516a-3p
- hsa-miR-188-3p
- hsa-miR-6833-3p
- hsa-miR-765
- hsa-miR-1224-3p
- hsa-miR-3150b-3p
- hsa-miR-4635
- hsa-miR-6885-3p
- hsa-miR-891b
- hsa-miR-7973
- hsa-miR-6873-3p
